Organism: Gallus gallus
Source: Gene Ontology annotations
Aspect: biological process
Evidence codes: IEA electronic annotation

Genes annotated directly (1):
- ACOT8 (acyl-CoA thioesterase 8): involved in, IEA

Further genes annotated to more specific terms (9):
GLUD2 MTHFS ALDH1L2 GOT2 ASS1 QPRT ACSF3 GOT1 RIMKLB

GO term: dicarboxylic acid catabolic process
The chemical reactions and pathways resulting in the breakdown of dicarboxylic acids, any organic acid containing two carboxyl (-COOH) groups.
Identifier: GO:0043649
Synonyms: dicarboxylate catabolic process; dicarboxylate catabolism; dicarboxylic acid breakdown; dicarboxylic acid catabolism; dicarboxylic acid degradation
Parent terms: is a dicarboxylic acid metabolic process; is a carboxylic acid catabolic process
Child terms with annotated genes: L-aspartate catabolic process (3); L-glutamate catabolic process (2); 10-formyltetrahydrofolate catabolic process (1); quinolinate catabolic process (1); folic acid catabolic process (1); malonate catabolic process (1)
